Structure: antennal basiconic sensillum ab9
Species: Drosophila melanogaster
Database: Alliance of Genome Resources curated wild-type expression
Description: Small antennal basiconic sensillum innervated by the dendrites of two olfactory receptor neurons, expressing Or69a and Or67b (Couto et al., 2005; Grabe et al., 2016).
Identifier: FBbt:00067022
Parent terms: is a small basiconic sensillum of antennal segment 3

Genes expressed here (3):
- Obp28a (Odorant-binding protein 28a): (adult stage, RNA in situ) PMID:27845621
- Or67b (Odorant receptor 67b): (adult stage, in situ reporter) PMID:27845621
- Or69a (Odorant receptor 69a): (adult stage, in situ reporter) PMID:16139208
